PMC5678157-41598 2017 15347 MOESM7 ESM.xls-hiPSCs Vs hESCs up-Unnamed 0
Homo sapiens, Enrichr library Rummagene signatures

Study: PMC5678157
Set type: gene sets mined from supplementary tables of open-access papers
Resource: https://rummagene.com/

Labelled up (82):
EZR ROCK2 ATP6AP1 POLE3 PFN1 SLC3A2 PLCG1 PAK2 DIAPH1 COL4A1 COL6A1 ROCK1 SLC7A5 POLD3 FGF2 ZYX ARHGAP35 RFC1 ITGA5 IGF1R TLN1 ARPC4 TLN2 GNG12 ARPC5
MSN ATP6V1F HSPG2 COL6A2 VCL ARPC1A ATP6V0C VASP ATP6V0A1 PARVA COL5A1 ITGB5 RDX DAG1 ARAF ITGAV ATP1B3 PAK1 IQGAP1 ATP6V1E1 CRK DOCK1 ADAM10 ERBB2 NCKAP1
PRIM2 THBS1 ACTN2 MAPK1 PIP4K2B PPP1CA ABI2 RAC1 ILK LAMB1 ITGB1 ACTB ATP6V1G1 CAPN2 POLA1 ATP6V0D1 KRAS ATP6V1D CYFIP1 PCNA CFL1 MYH9 GSK3B MYL9 CASP3
ATP1B1 SHC1 CHUK CDH2 RELA ARPC2 POLA2
